GO0006264 mitochondrial dna replication
Homo sapiens, miEAA, miRWalk GO mature

microRNAs (15):
hsa-miR-149-5p, hsa-miR-183-5p, hsa-miR-193b-3p, hsa-miR-328-3p, hsa-miR-331-3p, hsa-miR-92a-3p, hsa-miR-26b-5p, hsa-miR-99a-5p, hsa-miR-142-3p, hsa-miR-103a-3p, hsa-miR-17-5p, hsa-miR-186-5p, hsa-miR-484, hsa-miR-550a-3p, hsa-miR-98-5p
